Organism: Mus musculus
Source: miEAA, NPInter mature

microRNAs (14):
- mmu-miR-6383
- mmu-miR-200b-3p
- mmu-miR-17-3p
- mmu-miR-106b-3p
- mmu-miR-93-3p
- mmu-miR-106a-5p
- mmu-miR-743b-3p
- mmu-miR-467a-3p
- mmu-miR-20b-3p
- mmu-miR-292a-3p
- mmu-miR-290a-3p
- mmu-miR-200c-3p
- mmu-miR-20a-3p
- mmu-miR-429-3p

microRNA set: Rcan3
